interleukin-10-mediated signaling pathway
Mus musculus, Gene Ontology annotations

The series of molecular signals initiated by interleukin-10 binding to its receptor on the surface of a target cell, and ending with the regulation of a downstream cellular process, e.g. transcription.

Identifier: GO:0140105
Synonyms: IL-10-mediated signaling pathway; interleukin-10-mediated signalling pathway
Parent terms: is a cytokine-mediated signaling pathway
Aspect: biological process
Evidence codes: IBA biological aspect of ancestor; IEA electronic annotation; ISO sequence orthology

Genes annotated directly (6):
- Il10 (interleukin 10): acts upstream of or within, ISO | involved in, IBA; ISO; IEA
- Il10ra (interleukin 10 receptor, alpha): acts upstream of or within, ISO | involved in, ISO; IEA
- Il10rb (interleukin 10 receptor, beta): acts upstream of or within, ISO | involved in, ISO
- Jak1 (Janus kinase 1): acts upstream of or within, ISO | involved in, ISO
- Stat3 (signal transducer and activator of transcription 3): involved in, ISO
- Tyk2 (tyrosine kinase 2): involved in, IEA; ISO
